# GO0032438 melanosome organization

Organism: Homo sapiens
Source: miEAA, miRWalk GO mature

microRNAs (29):
- hsa-miR-1-3p
- hsa-miR-101-3p
- hsa-miR-10a-5p
- hsa-miR-124-3p
- hsa-miR-128-3p
- hsa-miR-130b-3p
- hsa-miR-148a-3p
- hsa-miR-148b-3p
- hsa-miR-181a-5p
- hsa-miR-193a-3p
- hsa-miR-19b-3p
- hsa-miR-214-3p
- hsa-miR-221-3p
- hsa-miR-23b-3p
- hsa-miR-26a-5p
- hsa-miR-26b-5p
- hsa-miR-296-3p
- hsa-miR-30b-5p
- hsa-miR-30c-5p
- hsa-miR-3176
- hsa-miR-328-3p
- hsa-miR-335-5p
- hsa-miR-378a-3p
- hsa-miR-421
- hsa-miR-484
- hsa-miR-7-5p
- hsa-miR-877-3p
- hsa-miR-92b-3p
- hsa-miR-93-5p
